cardiac muscle cell development
Drosophila melanogaster, Gene Ontology annotations

The process whose specific outcome is the progression of a cardiac muscle cell over time, from its formation to the mature state.

Identifier: GO:0055013
Synonyms: cardiac muscle fiber development; cardiac muscle fibre development; cardiomyocyte cell development; heart muscle cell development
Parent terms: is a striated muscle cell development; is a cardiac cell development; part of cardiac muscle cell differentiation
Aspect: biological process
Evidence codes: IMP mutant phenotype

Genes annotated directly (3):
- Col4a1 (Collagen type IV alpha 1): involved in, IMP PMID:24935095
- LanB1 (LanB1): involved in, IMP PMID:24935095
- sd (scalloped): involved in, IMP PMID:18987343
